GO term: negative regulation of chondrocyte differentiation
Species: Mus musculus
Database: Gene Ontology annotations
Description: Any process that stops, prevents, or reduces the frequency, rate or extent of chondrocyte differentiation.
Identifier: GO:0032331
Synonyms: down regulation of chondrocyte differentiation; down-regulation of chondrocyte differentiation; downregulation of chondrocyte differentiation
Parent terms: is a regulation of chondrocyte differentiation; is a negative regulation of cell differentiation; is a negative regulation of cartilage development
Regulates: negatively regulates chondrocyte differentiation
Child terms with annotated genes: negative regulation of chondrocyte development (3)
Aspect: biological process
Evidence codes: IDA direct assay; IEA electronic annotation; IGI genetic interaction; IMP mutant phenotype; ISO sequence orthology; ISS sequence or structural similarity

Genes annotated directly (18):
- Ptpn11 (protein tyrosine phosphatase, non-receptor type 11): involved in, IMP PMID:29644115
- Efemp1 (epidermal growth factor-containing fibulin-like extracellular matrix protein 1): involved in, ISS; IEA; ISO
- Ccn4 (cellular communication network factor 4): involved in, IMP PMID:15331410
- Pth (parathyroid hormone): involved in, ISO; IEA
- Pthlh (parathyroid hormone-like peptide): acts upstream of or within, IDA PMID:17328886; IGI with Gli2 PMID:17328886; IMP (negatively regulates chondrocyte differentiation) PMID:8895385; ISO PMID:9008714
- Rarb (retinoic acid receptor, beta): acts upstream of or within, IMP PMID:10684250
- Tgfbr1 (transforming growth factor, beta receptor I): involved in, IMP PMID:19494318
- Ltbp3 (latent transforming growth factor beta binding protein 3): acts upstream of or within, IMP (occurs in cranium; negatively regulates chondrocyte differentiation) PMID:11790802
- Sox9 (SRY (sex determining region Y)-box 9): acts upstream of or within, IMP (negatively regulates chondrocyte differentiation) PMID:11371614
- Nkx3-2 (NK3 homeobox 2): involved in, IMP PMID:16421188
- Nr5a2 (nuclear receptor subfamily 5, group A, member 2): involved in, IMP PMID:36905926
- Ctnnb1 (catenin beta 1): acts upstream of or within, IGI with Wnt9a (occurs in humerus; negatively regulates chondrocyte differentiation) PMID:16818445
- Bmp4 (bone morphogenetic protein 4): acts upstream of or within, IDA (occurs in future arm mesenchyme; negatively regulates chondrocyte differentiation) PMID:17481601
- Wnt9a (WNT family member 9A): acts upstream of or within, IGI with Ctnnb1 (occurs in humerus; negatively regulates chondrocyte differentiation) PMID:16818445; IMP (occurs in limb joint; negatively regulates chondrocyte differentiation) PMID:16818445
- Mkx (mohawk homeobox): involved in, ISO
- Chadl (chondroadherin-like): involved in, IMP PMID:25451920
- Gli2 (GLI-Kruppel family member GLI2): acts upstream of or within, IMP PMID:17328886
- Rarg (retinoic acid receptor, gamma): acts upstream of or within, IMP PMID:10684250

Genes annotated directly: involved in, IEA; ISO (5):
Adamts12 Adamts7 Gdf5 Grem1 Snai2

Further genes annotated to more specific terms (2):
- Rflna (refilin A)
- Rflnb (refilin B)
